# endothelial cell-cell adhesion

Organism: Canis lupus familiaris
Source: Gene Ontology annotations
Aspect: biological process
Evidence codes: IEA electronic annotation

The attachment of an endothelial cell to another endothelial cell via adhesion molecules.

Genes annotated directly (1):
- THBS4 (thrombospondin 4): involved in, IEA

Identifier: GO:0071603
Parent terms: is a epithelial cell-cell adhesion
